# XIAP

Organism: Homo sapiens
Source: miEAA, miRTarBase mature

microRNAs (235):
hsa-miR-6780a-5p hsa-miR-548aq-5p hsa-miR-4289 hsa-miR-8085 hsa-miR-6501-5p hsa-miR-383-3p hsa-miR-6792-3p hsa-miR-6088 hsa-miR-3689c hsa-miR-4423-3p hsa-miR-584-5p hsa-miR-8054 hsa-miR-6807-5p hsa-miR-101-3p hsa-miR-3140-3p hsa-miR-26a-1-3p hsa-miR-6733-3p hsa-miR-6512-3p hsa-miR-6893-5p hsa-miR-2355-5p hsa-miR-526b-3p hsa-miR-5696 hsa-miR-548as-5p hsa-miR-2682-5p hsa-miR-181a-2-3p
hsa-miR-4284 hsa-miR-4803 hsa-miR-93-5p hsa-miR-6895-3p hsa-miR-378a-5p hsa-miR-6858-3p hsa-miR-940 hsa-miR-3652 hsa-miR-548i hsa-miR-6843-3p hsa-miR-3680-3p hsa-miR-125b-5p hsa-miR-106a-5p hsa-miR-33b-5p hsa-miR-4709-5p hsa-miR-4438 hsa-miR-143-3p hsa-miR-17-5p hsa-miR-10b-5p hsa-miR-7844-5p hsa-miR-2392 hsa-miR-449c-5p hsa-miR-451b hsa-miR-3124-3p hsa-miR-6776-5p
hsa-miR-450a-1-3p hsa-miR-466 hsa-miR-454-3p hsa-miR-1305 hsa-miR-301b-3p hsa-miR-4789-3p hsa-miR-19b-3p hsa-miR-4517 hsa-miR-4266 hsa-miR-3689b-3p hsa-miR-4662a-5p hsa-miR-301a-3p hsa-miR-4264 hsa-miR-3689a-3p hsa-miR-6849-3p hsa-miR-6848-3p hsa-miR-421 hsa-miR-6888-5p hsa-miR-548h-5p hsa-miR-3668 hsa-miR-6820-3p hsa-miR-1976 hsa-miR-6742-3p hsa-miR-548k hsa-miR-1262
hsa-miR-4691-5p hsa-miR-96-5p hsa-miR-29a-5p hsa-miR-302a-5p hsa-miR-5197-5p hsa-miR-3609 hsa-miR-7159-5p hsa-miR-200c-3p hsa-miR-548l hsa-miR-4797-3p hsa-miR-4295 hsa-miR-4762-5p hsa-miR-3666 hsa-miR-4782-3p hsa-miR-106b-5p hsa-miR-181b-5p hsa-miR-200b-3p hsa-miR-548ab hsa-miR-548at-5p hsa-miR-6739-3p hsa-miR-429 hsa-miR-548ar-5p hsa-miR-34a-5p hsa-miR-6818-3p hsa-miR-4793-3p
hsa-miR-6509-3p hsa-miR-548bb-5p hsa-miR-7-5p hsa-miR-150-5p hsa-miR-766-3p hsa-miR-541-5p hsa-miR-30c-1-3p hsa-miR-24-3p hsa-miR-375-3p hsa-miR-7852-3p hsa-miR-4677-5p hsa-miR-215-5p hsa-miR-4770 hsa-miR-559 hsa-miR-1910-3p hsa-miR-450b-5p hsa-miR-548ad-5p hsa-miR-5699-3p hsa-miR-20b-5p hsa-miR-10a-5p hsa-miR-30c-2-3p hsa-miR-7156-5p hsa-miR-124-5p hsa-miR-548au-5p hsa-miR-4796-3p
hsa-miR-130a-3p hsa-miR-660-3p hsa-miR-34b-3p hsa-miR-5579-5p hsa-miR-6821-3p hsa-miR-6507-5p hsa-miR-20a-5p hsa-miR-548a-5p hsa-miR-6747-3p hsa-miR-889-3p hsa-miR-557 hsa-miR-564 hsa-miR-6790-3p hsa-miR-122-5p hsa-miR-150-3p hsa-miR-548y hsa-miR-3679-3p hsa-miR-744-3p hsa-miR-6731-5p hsa-miR-30b-3p hsa-miR-548ak hsa-miR-508-5p hsa-miR-7151-3p hsa-miR-183-5p hsa-miR-4676-5p
hsa-miR-548ah-5p hsa-miR-23a-3p hsa-miR-6511a-5p hsa-miR-4670-3p hsa-miR-212-5p hsa-miR-6720-5p hsa-miR-6073 hsa-miR-548am-5p hsa-miR-412-3p hsa-miR-15b-3p hsa-miR-6821-5p hsa-miR-5583-3p hsa-miR-616-3p hsa-miR-504-3p hsa-miR-548c-5p hsa-miR-640 hsa-miR-1193 hsa-miR-505-3p hsa-miR-6736-5p hsa-miR-186-3p hsa-miR-548j-5p hsa-miR-3913-5p hsa-miR-661 hsa-miR-129-5p hsa-miR-6779-5p
hsa-miR-1272 hsa-miR-181a-5p hsa-miR-483-3p hsa-miR-548ae-5p hsa-miR-1322 hsa-miR-34c-3p hsa-miR-4684-5p hsa-miR-6732-3p hsa-miR-4729 hsa-miR-192-5p hsa-miR-142-3p hsa-miR-548ay-5p hsa-miR-4430 hsa-miR-6749-3p hsa-miR-7977 hsa-miR-548av-5p hsa-miR-5692a hsa-miR-509-3p hsa-miR-1273h-5p hsa-miR-4643 hsa-miR-6808-5p hsa-let-7e-5p hsa-miR-19a-3p hsa-miR-3122 hsa-miR-6513-5p
hsa-miR-3164 hsa-miR-4701-3p hsa-miR-3159 hsa-miR-103a-2-5p hsa-miR-33a-5p hsa-miR-5193 hsa-miR-519d-3p hsa-miR-34a-3p hsa-miR-507 hsa-miR-548w hsa-miR-302f hsa-miR-548o-5p hsa-miR-6788-5p hsa-miR-1292-3p hsa-miR-4273 hsa-miR-34b-5p hsa-miR-548b-5p hsa-miR-4421 hsa-miR-4272 hsa-miR-3189-3p hsa-miR-548ap-5p hsa-miR-6878-5p hsa-miR-3606-5p hsa-miR-548d-5p hsa-miR-1258
hsa-miR-130b-3p hsa-miR-106a-3p hsa-miR-935 hsa-miR-4302 hsa-miR-153-5p hsa-miR-575 hsa-miR-186-5p hsa-miR-3135b hsa-miR-887-5p hsa-miR-593-3p
